Synaptic term: extrinsic component of postsynaptic density membrane
Species: Homo sapiens
Database: SynGO expert annotations, shown on human orthologs
Identifier: GO:0099147
Parent terms: under postsynaptic density membrane

Genes annotated directly (11):
- DGKI (diacylglycerol kinase iota): (Intact tissue, Antibody, Electron Microscopy, Western blot, Biochemical fractionation) PMID 21119615
- FGF22 (fibroblast growth factor 22): (Cultured neurons, Over-expression, Confocal) PMID 27627962
- OLFM1 (olfactomedin 1): (Cultured neurons, Antibody, Super resolution, Protein-protein interaction) PMID 30067977
- OLFM2 (olfactomedin 2): (Intact tissue, Antibody, Western blot, Biochemical fractionation) PMID 25218043
- RNF10 (ring finger protein 10): (Intact tissue, Cultured neurons, Non-neuronal tissue, Over-expression, Antibody, Confocal, Western blot, Biochemical fractionation, IP + WB/MSMS, Y2H) PMID 26977767
- AKAP9 (A-kinase anchoring protein 9): (Intact tissue, Antibody, Confocal, Western blot, Biochemical fractionation, Y2H) PMID 9482789
- DGKB (diacylglycerol kinase beta): (Intact tissue, Antibody, Electron Microscopy, Western blot, Biochemical fractionation) PMID 19087171
- CNKSR2 (connector enhancer of kinase suppressor of Ras 2): (Cultured neurons, RNAi / shRNA, Over-expression, Antibody, Confocal) PMID 32235845; (Cultured neurons, Non-neuronal tissue, Over-expression, Antibody, Confocal, Western blot, Biochemical fractionation, IP + WB/MSMS, Y2H) PMID 10207009
- PDE10A (phosphodiesterase 10A): (Intact tissue, Antibody, Electron Microscopy, Biochemical fractionation, Western blot) PMID 16483723
- TIAM1 (TIAM Rac1 associated GEF 1): (Intact tissue, Antibody, Electron Microscopy) PMID 15721239
- SCRIB (scribble planar cell polarity protein): (Intact tissue, Non-neuronal tissue, Over-expression, Antibody, Electron Microscopy, IP + WB/MSMS, Y2H) PMID 25310985
